sulfate transmembrane transporter activity
Xenopus tropicalis, Gene Ontology annotations

Enables the transfer of sulfate ions, SO4(2-), from one side of a membrane to the other.

Identifier: GO:0015116
Synonyms: sulphate transporter activity
Parent terms: is a sulfur compound transmembrane transporter activity
Child terms with annotated genes: secondary active sulfate transmembrane transporter activity (10)
Aspect: molecular function
Evidence codes: IBA biological aspect of ancestor

Genes annotated directly: enables, IBA (14):
cd151, LOC105947015, slc26a1, slc26a10, slc26a11, slc26a2, slc26a2.2, slc26a3, slc26a3.2, slc26a4.3, slc26a4l, slc26a5, slc26a6, slc26a7

Further genes annotated to more specific terms (3):
- slc26a3.3 (solute carrier family 26 member 3 gene 3)
- slc13a1 (solute carrier family 13 member 1)
- slc13a4l (solute carrier family 13 member 4 like)
